Organism: Homo sapiens
Source: ChEA3 tissue library, pancreas
Content: genes co-expressed with the factor in samples of this tissue

Co-expressed genes (300):
GP2, CTRC, GATM, CELA2A, SLC43A1, PNLIPRP1, KLK1, BHLHA15, CPA2, NR5A2, PRSS1, CELA3B, SERPINI2, PLA2G1B, PAIP2B, PM20D1, CUZD1, CTRL, SYCN, CELA3A, ERP27, PNLIP, TC2N, CELA2B, AQP8,
CEL, IMPA2, CPA1, SPINK1, AMY2A, PRSS3P2, PNLIPRP2, CLPS, GNMT, CPB1, GIPC2, ALB, SLC39A5, AZGP1, PRSS2, FGL1, AADAC, SERPINA4, CTRB2, CTRB1, EPB41L4B, TDH, PRSS3, AOX1, LNX2,
SEL1L, SERPINB1, AMY2B, LRG1, MYO5B, XPNPEP1, REG1A, ITIH4, CA12, GSTA2, GUCA1C, UGDH, TEX11, EIF2AK3, CADPS2, RHOXF1P1, TPST2, GPHA2, TRPV6, RAB11FIP1, MTUS1, ZNF704, PGM1, ATP8B1, SLC3A1,
GSTA1, HTR3A, SLC4A4, PDGFD, AMYP1, HOMER2, CYP3A4, MFSD6L, SLC38A3, MAT1A, ARFGAP3, SPATA13, REG1B, GSTA7P, XBP1, REG3G, IL22RA1, LGR4, KIRREL2, RP11-815J4.5, GALNT3, ERN1, ACADL, ZNF33B, FGF10,
IL32, SLC39A14, DUSP16, COQ8A, PDIA2, RAP1GAP, CELP, AMY1C, SDHDP1, RP11-732A19.1, SLC1A4, NRG4, RALGAPA2, CLPSL1, SEL1L3, CASP7, PNLIPRP3, ACOX1, SV2B, OCLN, PGCKA1, BTG1, CFTR, FNDC4, SLC16A7,
CLDN10, SERPINA5, MAN2A1, ANPEP, LRIG1, VTCN1, GPRC5B, LNX1, RBM47, SLC30A2, ZNF165, RP11-192I24.1, TCEA3, FAM166AP2, DEFB1, RP5-862P8.2, FAM3B, ABCB10P4, PAQR5, EXD2, GCLC, MAP7, SERPING1, ALDOB, FAM47B,
PGM3, ACO1, CLDN12, ANXA4, SERPINA6, EGLN1, BSDC1, CYP17A1, PDE1C, GAREM1, PACSIN2, FAM107B, CPA4, AKR1C2, UNC13B, PLLP, RASGRP3, AC068831.17, SMIM14, AKR1C1, TRIM63, MACO1, CDH1, STEAP4, EDEM3,
SERPINA3, AMY1B, AKR1C3, TMPRSS2, ENTPD7, KLF15, BSPRY, PEX11A, INSR, PTPRK, NR1H4, NCMAP, LURAP1L, GLS2, ATP1A1, BACE2, MYZAP, AQP1, CYP7B1, FBXO3, SH3BP4, SERP1, CD24, APCS, CNGA2,
EIF4EBP2, GABARAPL1, ATP4A, SLC19A2, ALDH3A2, MYH7, ENTREP2, TMEM51, GRB10, AFDN, SARDH, TEX2, SDC4, PTGFRN, RP4-809F18.1, RP11-680E19.2, BMP15, TMEM52, JOSD1, ACVR1B, TNFAIP1, UGT2A3, PELI2, REXO1L6P, PIGA,
PLEKHG7, VCAM1, RAPGEF5, CAPN6, PABPC4, CASP9, SUSD6, REG3A, HSD17B4, DLG3, TJP2, SLC39A8, AC000111.4, CLMN, GLUL, EPHX1, C4BPA, AC131097.4, SND1, PLPP6, SPTY2D1, ACTN2, MPZ, SH3YL1, NTRK2,
SPATA31A5, GDF10, HDGFL1, EPO, HGD, GJB1, PDCD4, PCCA, CRELD2, AL135787.1, PLPP3, BEND7, GOLGA2P8, COBLL1, SLC1A2, TTI2, TMPRSS13, SAV1, C3orf52, ADAMTS1, SERPINA1, POLR1D, TRIM69, C8A, NIPAL2,
AMY1A, DCAF11, ESRP1, DEFB118, MUC15, FAM110C, FLT3, PAFAH2, EDEM1, B3GALNT2, PFKFB3, FHIP1A, RAB3D, CDC50B, CHP1, USO1, ANKRD62, TRAM1, GNG12, CLINT1, EPAS1, MYO1B, NFIL3, AF003529.2, CD44

Transcription factor: PTF1A (pancreas associated transcription factor 1a)
